Gene set: abnormal response to infection
Species: Mus musculus (genes given as human orthologs)
Database: Harmonizome dataset MPO Gene-Phenotype Associations
Description: any anomaly in the body's reaction to invasion and multiplication of microorganisms in its tissues, or the body's reaction to components of or toxins produced by pathogenic microorganisms (Mammalian Phenotype Ontology, MP_0005025)
Link: http://www.informatics.jax.org/searches/Phat.cgi?id=MP:0005025
Set type: phenotype
Association: gene-phenotype associations from phenotyping studies of knockout mice
Measurement: association by various assays depending on phenotype

Genes (530):
ABL1, ADAMTS13, ADAR, ADCYAP1R1, ADGRE5, ADH5, ADPRH, AHNAK, AHR, AICDA, AIM2, AIRE, ANK1, ANTXR2, ANXA6, AP3B1, APCS, APOBEC3B, APOE, AQP4, AQP9, ARHGAP15, ARHGEF2, ASGR1, ASGR2,
ASH1L, ASTE1, ATF2, ATG16L1, ATP7A, B2M, BAHD1, BATF2, BAZ1B, BCL10, BCL2A1, BCL2L11, BCL2L12, BCL3, BCL6, BCL6B, BCR, BPIFA1, BRCA2, BST2, BTK, C1QA, C3, C4A, C5,
C5AR1, CAMP, CAPG, CARD9, CASP12, CAV1, CBLIF, CBX1, CBY1, CCL13, CCL3L3, CCR1, CCR2, CCR4, CCR5, CCR6, CCR7, CD14, CD1D, CD200R1, CD207, CD274, CD36, CD3G, CD4,
CD40, CD40LG, CD44, CD47, CD5L, CD70, CD81, CD8A, CDH1, CDKN2A, CEACAM1, CEBPB, CEBPE, CERK, CERS3, CERT1, CFAP36, CFB, CFD, CFH, CFP, CFTR, CGAS, CHD7, CHIT1,
CHRNA3, CIITA, CLCN3, CLEC10A, CLEC4D, CLEC4E, CLEC4G, CLEC6A, CLEC7A, CLIC4, CORO1A, CR2, CRTAM, CSF2, CSF2RB, CSF3, CTNNB1, CTSC, CTSG, CUX1, CX3CR1, CXCL10, CXCL16, CXCL6, CXCR2,
CXCR3, CXCR4, CYBA, CYBB, CYBC1, CYLD, DAAM2, DAPP1, DCK, DCLRE1A, DCN, DDIT3, DEFB1, DGKZ, DHX58, DICER1, DLG2, DMD, DONSON, DTNBP1, DUSP1, DUSP3, DUSP4, E2F4, EBAG9,
EBI3, EIF2AK2, EIF2AK4, EIF2B2, ELANE, ENTPD7, ERAP1, FAS, FASLG, FBXO7, FCER1G, FCGR1A, FCGR2B, FCMR, FCN1, FES, FFAR2, FGG, FGL2, FHIT, FLT3, FLT3LG, FOS, FOXN1, FPR1,
FUT2, G6PC3, GAB2, GBA2, GBP2, GBP3, GBP5, GIT2, GLT8D2, GNAI2, GPC3, GPR15, GPR34, GRB2, GRN, GSK3A, GSTA4, GUCY2C, GZMM, HAMP, HAVCR2, HCST, HLA-DMA, HLA-DQB1, HLA-E,
HLA-G, HMOX1, HNRNPD, HPS5, HSF1, ICAM1, ICOS, IER3, IFIH1, IFIT1B, IFIT2, IFITM3, IFNAR1, IFNAR2, IFNB1, IFNE, IFNG, IFNGR1, IFNGR2, IFNLR1, IFT80, IGHM, IKBKE, IKZF1, IL10,
IL10RA, IL10RB, IL12A, IL12B, IL13, IL13RA1, IL15, IL17A, IL17F, IL17RA, IL17RB, IL17RE, IL18, IL1B, IL1R1, IL1RN, IL2, IL21R, IL22, IL22RA1, IL23A, IL25, IL27, IL27RA, IL3,
IL31RA, IL33, IL33R, IL34, IL4, IL4R, IL5, IL5RA, IL6, IL6R, IL6ST, IL9, ILF3, INPP1, IRAK4, IRF1, IRF2, IRF3, IRF4, IRF5, IRF7, IRF8, IRF9, ITGAD, ITGAM,
ITGAX, ITGB2, ITGB7, ITK, ITPKB, JAK3, JAM3, JCHAIN, JDP2, KAT14, KCNJ8, KDM6B, KHSRP, KIF1C, KIT, KLF5, KLRK1, KMT2E, KPTN, KRT10, LBP, LCN2, LCP1, LEPR, LGALS3,
LIF, LMNB2, LRIG1, LTA, LTB, LY96, LYST, MAP2K3, MAP3K14, MAP3K8, MAPKAPK2, MARCHF5, MARCO, MAVS, MBP, MBTPS1, MCAM, MDN1, MIER1, MIF, MIGA2, MIR155, MMP10, MMP28, MMP3,
MMP7, MMP8, MMP9, MPO, MRC1, MSR1, MST1R, MUC5AC, MUC5B, MX1, MYCL, MYD88, MYO7A, MYSM1, NCAPH, NCF1, NCF4, NCOA3, NCR1, NDST2, NFATC2IP, NFE2, NFKB1, NFKB2, NFKBIA,
NFKBIB, NLRC4, NLRP3, NLRX1, NOD2, NOS2, NOS3, NR1H2, NR1H3, OASL, OCA2, OLFM4, OTC, OTUD7B, PADI4, PDCD1LG2, PDLIM2, PELI3, PEX3, PGLYRP1, PGLYRP2, PIAS1, PIGR, PIK3CG, PIK3R1,
PILRA, PILRB, PKLR, PLAC8, PLAU, PLAUR, PLCB2, PLCG2, PLEKHG1, PLEKHM2, PLP1, PML, PON2, POU2AF1, PPM1D, PRF1, PRKCE, PRKCQ, PRMT2, PRNP, PSMB9, PSME3, PTAFR, PTGER1, PTGER2,
PTGER3, PTGS2, PTPN13, PTPN6, PTPRC, PTPRZ1, PTX3, PUS7L, PVR, PYCARD, RAB27A, RAC2, RAG1, RAG2, RAPGEFL1, RASA4, RASSF1, RBPJ, REL, RELB, RETNLB, RETREG3, RGS16, RHBDF2, RIF1,
RIGI, RIPK2, RIPK4, RNASEH2B, RNASEL, RORC, S100A9, SAMD9L, SAMHD1, SARM1, SCD, SDC1, SELE, SELENOK, SELENOP, SELP, SERPINB1, SERPINB9, SERPINE1, SFN, SFTPA1, SFTPD, SH2D1A, SIGLEC1, SLAMF1,
SLAMF6, SLAMF8, SLC11A1, SLC16A2, SLC29A3, SLCO2B1, SLPI, SMPD1, SMTN, SNCA, SOCS1, SPI1, SPIB, SPNS2, SPON2, SPP1, SPTA1, ST3GAL4, ST6GAL1, STARD13, STAT1, STAT2, STAT3, STAT4, STAT6,
STING1, STX11, TAP1, TBC1D10C, TBK1, TBX21, TBXT, TECPR1, TERF2IP, TICAM1, TIMP1, TIRAP, TLR1, TLR2, TLR3, TLR4, TLR5, TLR9, TNF, TNFRSF10A, TNFRSF1A, TNFRSF1B, TNFSF10, TNFSF12, TOM1L2,
TP63, TP73, TPI1, TPSAB1, TRADD, TRAF3IP3, TRAFD1, TREX1, TRPM2, TRPV2, TRPV3, TXK, TYK2, TYROBP, UBD, UCP2, UMOD, UNC13D, UNC93B1, USP18, USP21, VAV1, VDR, VSIG4, VTCN1,
VWF, WRN, XCR1, XPR1, ZBTB46
